Gene set: FEZF1 human tf ARCHS4 coexpression
Species: Homo sapiens
Database: Enrichr library ARCHS4 TFs Coexp
Set type: genes whose expression correlates most with the named gene across public RNA-seq samples
Resource: http://amp.pharm.mssm.edu/archs4

Genes (299):
AC007365.4, AC007559.1, AC011155.1, AC090774.2, AGPAT4, AKIRIN1, AL132640.1, ARID3C, ARK2C, ARLN, ARMH4, ATAT1, ATP5MC2, ATXN10, BARHL2, BEX4, BLCAP, BNIP3, BNIP3P1, BRD3OS, BRINP2, BTBD17, C6orf118, CAMKV, CBX5,
CCDC157, CCDC160, CCDC181, CCDC74A, CCNJ, CCSER1, CD200, CDC20B, CDH2, CDKN1C, CECR2, CELF5, CENPV, CETN3, CFAP298, CFAP77, CFAP91, CHD7, CHST8, CIART, CIBAR1, CNIH2, CNN3, CNTN2, COX7C,
CPNE9, CRMP1, CSRP2, CTAGE3P, CTD-2218G20.1, CTXN1, CUTA, CXADR, CYYR1, DCC, DDAH2, DENND1A, DENND6B, DLK1, DMRTA1, DNAAF2, DNAI3, DNER, DPCD, DPYSL4, DPYSL5, DYNLT2B, E2F7, EFHC1, EFS,
EIF1B, ELAVL3, ELAVL4, ELMOD2, EMX2, ENO2, EOMES, EPHA4, ESD, EZH2, FAM227A, FANK1, FIMP1, FKBP1B, FKBP3, FNBP1L, FOXG1, FSD1, FUBP1, FZD3, GAL3ST3, GDF11, GDPD1, GFY, GNG8,
GPC2, GPR149, GREB1L, GSTA4, H2AZ2, H3-3A, H3P6, HACD3, HDAC2, HESX1, HMGN3, HNRNPA1, HNRNPA1P40, HSD11B1L, HSDL1, IFT81, IGFBPL1, IL17RD, INA, INSM2, ISLR2, KCNT2, KDM5B, KHDRBS3, KLC1,
KLHDC8B, KLHL23, KLHL35, LEMD1, LHX2, LHX9, LRRC55, LUC7L, MACROH2A2, MAGED1, MAGED4, MAGED4B, MAGEF1, MAK, MAP1B, MAP6, MDK, MFAP2, MLLT11, MORN4, MPP3, MRPS6, MSANTD3-TMEFF1, MTRNR2L12, MYEF2,
MYO16, MYO6, NACAD, NARF, NAV1, NDN, NDUFB8, NEDD8, NEFM, NELL2, NHLH1, NICOL1, NIPSNAP1, NKAIN4, NPFF, NPIPA3, NREP, NUDT11, OAZ2, OTX2, PAFAH1B3, PCBP4, PCDH20, PCDHA12, PCDHA2,
PCDHB2, PCDHB5, PGK1, PHF21B, PHTF1, PIERCE2, PLCH1, PLEKHG4B, PNISR, PNMA1, POU3F3, PPP1R17, PRDX2, PRKCG, PRR36, PSPHP1, PURG, RAB36, RCN2, RCOR2, REC8, RFX3, RGPD1, RIC3, RIMS2,
RNASEH1P1, RND2, ROBO3, RORB, RP11-1070B7.2, RP11-15H20.8, RP11-231E6.3, RP11-325O24.5, RP11-366M4.17, RP11-402J6.3, RPL17P25, RPL36AP39, RPL37P6, RPS15AP38, RSPH9, RSPO3, SALL2, SALL4, SANBR, SBSPON, SCOC, SCRT1, SERF1B, SINHCAF, SIX3,
SKIDA1, SLC17A6, SLIT2, SMARCA5, SNAPC3, SOX11, SOX2, SP8, SPINK9, SPRY1, SRGAP3, SRP14, SRP9, STMN1, SUMO2, SVBP, SYT9, TAC3, TAGLN3, TBR1, TCEAL5, TCEAL7, TLE4, TMEM169, TMEM200C,
TMEM35A, TMEM74, TMSB15A, TMSB15B, TOP6BL, TPGS2, TRBV26OR9-2, TRH, TRIM36, TRO, TSPAN3, TSPAN6, TTC29, TUBA1A, TUBB, TUBB2B, TUBB3, TUSC3, TUT4, UBE2E3, UBE2Q2P2, UBL5, UCHL1, UNCX, VAX1,
VBP1, VN1R76P, WASF1, WDR54, WFIKKN1, WSB1, YWHAQ, ZFHX4, ZFR2, ZIC2, ZIC3, ZIC4, ZIC5, ZNF292, ZNF334, ZNF43, ZNF449, ZNF48, ZNF521, ZNF608, ZNF708, ZNF730, ZNF738, ZSCAN1
